Cordyceps tenuipes: curated Gene Ontology annotations
Source: UniProt-GOA
Evidence codes: ISS sequence or structural similarity

superoxide dismutase activity (molecular function, GO:0004784)
- SOD1 (Superoxide dismutase [Cu-Zn]): enables, ISS

cytoplasm (cellular component, GO:0005737)
- SOD1: located in, ISS
